Organism: Homo sapiens
Source: DoRothEA
Confidence scale: A (highest, curated) to E (lowest, predicted from motifs or co-expression)

Confidence C, positive mode of regulation (11):
- ATXN2 (ataxin 2)
- HMGB1 (high mobility group box 1)
- REV1 (REV1 DNA directed polymerase)
- SMC4 (structural maintenance of chromosomes 4)
- SP3 (Sp3 transcription factor)
- RHOBTB3 (Rho related BTB domain containing 3)
- DMTF1 (cyclin D binding myb like transcription factor 1)
- NR3C1 (nuclear receptor subfamily 3 group C member 1)
- ARID1B (AT-rich interaction domain 1B)
- ID3 (inhibitor of DNA binding 3)
- HNRNPA3 (heterogeneous nuclear ribonucleoprotein A3)

Transcription factor: SMAD5 (SMAD family member 5)
